GO term: TORC1 signaling
Species: Candida albicans SC5314
Database: Gene Ontology annotations
Description: A series of intracellular molecular signals mediated by TORC1; TOR (target of rapamycin) in complex with at least Raptor (regulatory-associated protein of TOR), or orthologs of, and other signaling components.
Identifier: GO:0038202
Synonyms: TORC1 signal transduction
Parent terms: is a TOR signaling
Aspect: biological process
Evidence codes: IBA biological aspect of ancestor; IEA electronic annotation; IMP mutant phenotype

Genes annotated directly (5):
- CAALFM_C106360WA (putative protein kinase): acts upstream of or within, IEA | involved in, IBA
- CAALFM_CR06090WA (TOR complex subunit): acts upstream of or within, IEA
- PHO84 (phosphate transporter): acts upstream of or within, IMP PMID:28566496
- SCH9 (serine/threonine protein kinase): acts upstream of or within, IEA
- TOR1 (phosphatidylinositol kinase-related protein kinase): acts upstream of or within, IEA | involved in, IBA
